microRNA set: monoatomic cation transport (GO:0006812)
Species: Mus musculus
Database: miEAA, GO Annotations indirect mature

microRNAs (69):
mmu-let-7b-5p, mmu-miR-1187, mmu-miR-1195, mmu-miR-1199-5p, mmu-miR-122-5p, mmu-miR-134-5p, mmu-miR-136-5p, mmu-miR-139-5p, mmu-miR-146a-5p, mmu-miR-146b-5p, mmu-miR-149-5p, mmu-miR-15a-5p, mmu-miR-181a-5p, mmu-miR-1896, mmu-miR-190a-5p, mmu-miR-194-5p, mmu-miR-1950, mmu-miR-19a-3p, mmu-miR-19b-3p, mmu-miR-204-5p, mmu-miR-216a-5p, mmu-miR-216b-5p, mmu-miR-217-5p, mmu-miR-223-3p, mmu-miR-24-3p,
mmu-miR-301b-3p, mmu-miR-3074-5p, mmu-miR-3082-5p, mmu-miR-3089-3p, mmu-miR-3089-5p, mmu-miR-3106-5p, mmu-miR-329-3p, mmu-miR-337-3p, mmu-miR-339-5p, mmu-miR-340-5p, mmu-miR-3473c, mmu-miR-3475-3p, mmu-miR-34b-5p, mmu-miR-362-3p, mmu-miR-3961, mmu-miR-425-5p, mmu-miR-434-3p, mmu-miR-466a-5p, mmu-miR-466d-5p, mmu-miR-466e-5p, mmu-miR-466h-5p, mmu-miR-466i-3p, mmu-miR-466i-5p, mmu-miR-466j, mmu-miR-466k,
mmu-miR-466l-5p, mmu-miR-466m-3p, mmu-miR-466m-5p, mmu-miR-466n-5p, mmu-miR-466o-3p, mmu-miR-466p-5p, mmu-miR-493-3p, mmu-miR-5114, mmu-miR-5133, mmu-miR-5135, mmu-miR-541-5p, mmu-miR-546, mmu-miR-574-5p, mmu-miR-669m-5p, mmu-miR-691, mmu-miR-692, mmu-miR-713, mmu-miR-760-5p, mmu-miR-9-5p
